Gene set: Parabrachial nucleus, lateral division, ventral lateral part
Species: Mus musculus (genes given as human orthologs)
Database: Harmonizome dataset Allen Brain Atlas Adult Mouse Brain Tissue Gene Expression Profiles
Set type: tissue
Association: gene-tissue associations by differential expression of gene across tissues
Measurement: gene expression by in situ hybridization

High expression (428):
RPGRIP1L, COXFA4L2, LILRB4, ME1, LPCAT2, FIRRM, TAMM41, SIMC1, VSX1, WDR54, ZCCHC4, PSIP1, FCHSD1, DRD5, FAM221B, PARD3B, PLPP4, WTAP, SMARCAL1, CERS1, CXXC4, CRYGB, NAXE, AGK, NOP14,
DNTTIP1, ZNF449, SNRPD1, SEM1, NAP1L5, CEP15, OAS2, GPR39, STAG2, IRX4, CCDC177, KCNK5, PRKAR1B, DCAF15, ETF1, EIF2AK2, C8A, TMEM150B, RIPOR3, MCOLN3, RWDD1, ZNF235, ARMCX1, TUBE1, AIDA,
WDR41, IL12A, FARSA, NYAP1, PIK3R2, POR, SH3TC1, POLG2, CCDC198, RECQL, LRRC24, MMS22L, SMIM1, BEGAIN, DIAPH1, SALL2, RC3H1, HIGD1A, NSD2, SOCS5, UBE3D, ARL4C, PHF1, ITIH4, GEMIN8,
ZNF526, CRYGN, ATP9A, METTL16, KLHL1, SH3TC2, TSKS, ABT1, G3BP2, AKTIP, NSUN4, FCHSD2, SQSTM1, PCDHB3, SARNP, PHTF1, DDX51, FTO, GZMH, NUB1, CDX4, S100A14, RPS20, ENPP4, EPB41L4A,
TCF7L1, TMEM132C, CFAP184, CENPC, TBP, FLYWCH1, ERH, ETFBKMT, H2BW2, MOGS, CERS5, EIF4E, DYNLT1, SPATS1, GPR68, SETD1A, KANSL3, KRT40, ZNF483, NFE2L3, LRRC75B, ITGA9, PYGL, APOH, EIF1AX,
PDRG1, ZDHHC1, PTOV1, TXNL4A, VIRMA, ZNF335, HMCN1, NUP210L, MAGEE2, UBE2U, BRIX1, TRIM36, RPS4Y1, CCDC6, SPIN1, TMX3, TOP1MT, ADNP, C5orf63, AMIGO3, EIF4E3, UPK2, FBXL2, CLCA4, ERI2,
NRSN2, POMT1, SAFB2, PIM2, CREBRF, TMEM86B, PTH, SLC35E1, SCRG1, TMX4, DUSP22, DCUN1D5, ZFP30, WDFY2, SQLE, ATP6V1G3, SLC2A10, RAC3, POLR3D, RPS18, ZCCHC2, TTC1, C5orf15, ERRFI1, PRPF8,
RBM12, BCLAF1, MOCS3, OTUD6B, SMAD2, AREG, CLDN17, TMCO6, NEUROD4, PRR5L, BUD23, KRT39, UPP2, CASK, ZIK1, RPS8, MAB21L1, HEBP1, DNAI2, ZMAT1, PAM, MGAT4C, IRX3, SPX, RCE1,
TM9SF2, SIX6, TMEM102, TRIM14, IQCB1, DTWD2, CXCR3, FEN1, MAPKBP1, SLC9A6, HNRNPR, XKR6, PPL, RGL2, OGG1, RERE, DPM2, CPA2, NCAM1, WDR59, MUC5B, NICN1, IKBIP, SPAG11B, PFKFB2,
NFATC2, STBD1, PRKAA1, CALCB, JMJD6, TEX264, STAM, SH3RF2, GJA5, SLC7A6, SOX5, BEST1, GPSM1, ING4, GMPR, LTBP1, LHFPL1, NDUFB4, CCPG1, SSB, ZNF329, ATXN3, RRN3, PPP2R5B, LAPTM5,
DHTKD1, SCGB3A1, GIGYF1, SAMM50, ACKR3, SHROOM4, PRKAR1A, PCED1A, MAF1, RICTOR, CCT8L2, DNAJC12, MAZ, ARHGAP15, RGS17, LRAT, DNASE1, FIGNL1, RAB9B, IL2RA, RHOBTB1, ZNF219, SPON1, MUTYH, CYP20A1,
PDZK1, RANBP6, USP6NL, GPR107, PRICKLE3, S100A1, TMIE, RPS26, IL40, CCNA2, PKMYT1, ST8SIA6, RNF25, PROP1, BBS2, MRFAP1, CIMIP4, TASOR, ARL10, CPVL, RUNDC3B, DIS3, TREX2, RARS2, SYMPK,
ZFP92, ADORA3, HERPUD2, FMO2, SCAMP1, NPAS3, SF3B2, GALNT5, BTBD2, PCP2, KLF8, TIMM9, IFT122, IL33R, OR5AR1, TJP2, CYREN, CPXM1, HDAC11, MSMO1, FGD1, NOL9, DDX18, CALR, RGP1,
GDPD1, SIN3B, FMC1, IGSF10, RAB40B, TRADD, HMGXB4, CPNE1, CSPG4, RBMS3, DOCK11, BRWD3, IFTAP, KLHL7, CDH20, DDX10, SLC29A2, GRP, HBEGF, HJV, PTPRE, SLC39A7, GFI1, DDHD2, TNK2,
TBC1D5, HTRA4, ABCA6, WNK4, EPC2, SAXO5, SERPINE2, MAX, JAG2, RPS23, FSAF1, S100A13, ADAMTS2, B3GALNT2, HEATR5A, INKA1, TNNI3, SLC6A2, ALG5, BRCA1, TMX1, GSKIP, ITPRID1, CLK3, AP1M2,
RASA3, ITGA8, NAA40, KY, CFAP20, USP30, MSANTD1, IDS, ZMYM1, CLPB, DVL1, RPL7, GPLD1, PRR14L, PCM1, SLC35D3, PLIN3, SF3B4, TSC1, SPATS2L, CLCN6, PBX3, ITM2C, PLD5, APLN,
NFAT5, PWWP2B, WDR35, DGKZ, ANAPC11, KRT79, TIGD5, PPP1R3G, ATXN7L2, HAT1, NABP1, RWDD2A, TRHR, DTNB, FLII, FBXO24, HP1BP3, C1QTNF12, ST8SIA2, HIBCH, CDK6, SKAP1, CFAP410, FAM32A, KCNIP4,
ARPC5L, TARDBP, CYSRT1

Low expression (290):
AP5M1, TIMM22, TEX36, CLEC4G, CNGA1, PKP4, OR4C45, SHMT1, OR2T6, GEMIN5, OR1L6, NKAIN2, KCNH6, COMMD3-BMI1, FZD2, TLR9, TIPARP, WDR74, ANKRD28, CCDC78, IBA57, CCDC182, MID1, TAF7L, RIOK1,
GP6, PPP1CA, SSPN, VKORC1, PHF7, LRMDA, STMND1, BTK, ABL2, SLC25A32, AP3B1, IFI35, NPM3, C10orf62, REC114, ANXA13, MAGT1, AZIN1, IL13RA1, GLMP, PLPP2, SCN7A, RASSF7, PLAC1, SEC16A,
MUSK, UQCRQ, TMEM248, MKRN1, ACVR1C, RNF2, VPS54, IL12RB1, RCC1L, SLC26A2, ZC3H12B, TRIB3, IFT56, ISY1-RAB43, MTMR10, G6PC1, KDF1, C20orf141, ADAMTS20, FJX1, SNRPD2, PRSS41, QPRT, PIK3C2A, PPEF2,
WDR86, STXBP2, SEC63, TMEM38A, IL34, C1D, L3HYPDH, SMTNL2, ANGEL2, PLEK2, TMEM160, HAO2, MIB1, ANO2, SLC35B3, H4C16, PRPS1L1, PCGF1, ETNK2, EIF4ENIF1, CYP3A5, DNAH2, CIMAP1C, RAMP2, VPS16,
ATP6V1E1, METTL22, CEP20, MED7, BCAT2, HDGFL2, ARHGAP30, SPMIP5, NRARP, SERP1, SLC25A44, OR2T8, RSPO2, GPX8, ERCC8, CATSPERZ, CSRNP2, KDM8, MORN3, ACOT8, TRAK2, ME3, GPATCH8, HNRNPF, CRABP2,
GALC, TNFSF8, KPRP, NXPH2, NNMT, PELI1, SDS, ZFP3, PAG1, PKD1L2, MTMR6, POU4F3, CDC42EP5, CD86, KCNK7, OR6A2, NECTIN2, CCNJ, SMYD1, DENND10, F13A1, PRPF38B, CD46, ITIH1, NAA60,
DPM3, NFIA, NEURL4, CXCL17, WDR36, CASP8AP2, RNF186, MRPS23, ZNF623, PLA1A, PROX1, RFXANK, CYTH2, ATAD2, LPAR5, KIFAP3, C1QTNF9B, EPB42, BNIP2, XAB2, TSGA13, FARS2, ROS1, MPG, USB1,
PIK3R4, MAPK1, SLC44A4, TAPBPL, LYPLAL1, WDSUB1, NEMP1, SOCS6, RAG1, KRT23, RMND1, CXCL6, TRAM2, MRPS31, EXOC7, MAPK1IP1L, TMEM114, SGIP1, DAXX, VWA3A, PIGW, NFATC2IP, CENPO, FOXG1, TFAP2D,
CRACR2A, CINP, PRPSAP1, FXYD1, MBTD1, CLDN19, PRKCB, PCNA, MAP3K10, GAS2L1, MYPN, PGAM1, SCUBE3, SPRYD4, C12orf60, STOML3, DCX, TIPE1, IL4, NDUFS3, ALG9, ARHGAP25, ILF2, ZNF12, RFC4,
FAM234B, ATL3, MICU2, CLCC1, OR4M1, ZDHHC5, HSPA4, C19orf25, AREL1, ARID5A, CTBP1, ALDH1B1, IFIT1B, CWC22, EIF4A1, BCL2L2, GTF3C5, C3orf52, FILIP1, RLBP1, TMEM209, SECTM1, ABHD14A, ZMYND8, TNN,
RAB11FIP3, TTLL6, TMEM161B, EFCAB7, OXCT1, ANAPC13, CRIP1, DHX29, COL19A1, PTGS2, TMT1A, ARL11, RAD54L, MPZL3, CYC1, STARD6, VANGL1, CEP70, RFX3, UQCRC1, COQ8B, SULT1C2, TPP2, UGT3A1, ZNF416,
RNPS1, ST3GAL1, SPAG16, XKR8, OR8D4, CLPX, UTP18, TNFAIP2, SLC35D4, PPIH, CAPN9, LRR1, BSPRY, PARP9, CCDC117
